Organism: Macaca mulatta
Source: Gene Ontology annotations
Aspect: cellular component
Evidence codes: IBA biological aspect of ancestor; IEA electronic annotation

Genes annotated directly (3):
- CHGA (chromogranin A): is active in, IBA
- CLU (clusterin): located in, IEA
- DNM1 (dynamin 1): located in, IEA

Further genes annotated to more specific terms (10):
- ANXA7 (annexin A7)
- ATP8A1 (ATPase phospholipid transporting 8A1)
- SRI (sorcin)
- CYB561 (cytochrome b561)
- SLC17A9 (solute carrier family 17 member 9)
- DBH (dopamine beta-hydroxylase)
- PENK (proenkephalin)
- SYT1 (synaptotagmin 1)
- DNAJC5 (DnaJ heat shock protein family (Hsp40) member C5)
- SYT2 (synaptotagmin 2)

GO term: chromaffin granule
Specialized secretory vesicle found in the cells of adrenal glands and various other organs, which is concerned with the synthesis, storage, metabolism, and secretion of epinephrine and norepinephrine.
Identifier: GO:0042583
Parent terms: is a secretory granule
Child terms with annotated genes: chromaffin granule lumen (2); chromaffin granule membrane (9)
